# inner SZ in caudal midinferior temporal cortex (area TF)

Organism: Homo sapiens
Source: Harmonizome dataset Allen Brain Atlas Prenatal Human Brain Tissue Gene Expression Profiles
Set type: tissue
Association: gene-tissue associations by differential expression of gene across tissues
Measurement: gene expression by microarray

High expression (1640):
REG1CP, SLC10A1, UGT2A1, PFN1, OR2C1, TMSB4X, SKIDA1, KRT27, PFN1P2, IFNL2, ITGAL, FAM89B, CALCOCO1, IL10RB-DT, SYNRG, PRRT3, NAPSB, SLC6A16, PLD4, PRM3, CA12, FOXN4, CD180, ACADS, OR2M3,
ABCD2, APOBEC3C, TMEM95, SF3B4, APOBR, MOB3A, NME4, TYK2, HCK, DNAH3, ACP3, NCKIPSD, APOC2, POF1B, MZB1, PLAT, PRDX1, LIPE, SZT2, PKP1, ARHGEF1, PARVG, TMEM161A, LCOR, TPP1,
KMT5C, VAMP8, MCM7, KRT83, BGLAP, WNT3A, CETN1, GSDMD, WIPF3, HNRNPUL1, BATF, PIM3, RBMXL3, GUCD1, UCP2, POLR2J, DDAH2, LY86, TNFRSF25, FMNL3, RASAL3, EVA1C, SCUBE1, PTPN6, AAAS,
CRYBB1, RAMP2, TRRAP, CNPY3, CTSS, CD5L, EPHB4, IL18BP, HSPA1B, KCNN1, DMRTB1, UHRF1, UNK, C2, PLEKHO1, LAIR1, HSFY1, ELMOD3, INVS, THTPA, GPR39, LOC81691, CDCA5, SCIMP, HPSE,
TRIP10, ARHGAP30, EFNA2, XRCC1, RTL8A, CRTC2, LILRP2, CD300C, TIMP2, CSTB, ITGAX, CD84, GPR108, PRPF19, SUGP1, ALDH16A1, RNASE9, CLRN3, MAVS, EIF2AK1, ABCB11, PRAM1, GADD45G, SERINC2, CCL4,
GYS1, AZU1, CCL3L1, VSIG4, MBD6, PMF1, CD300LF, TREM2, LRCH3, HYI, RAC2, CLIP3, PKMYT1, ILK, FIZ1, CSF2RA, MEX3A, CRISP1, DNAJC5B, CCL3, PDE3B, MDK, TMEM92, CTDSP2, ECHDC2,
NUBP1, SIGLEC8, IRF7, GRAMD4, LAPTM5, IL25, SPDYE2B, SRRT, STX10, CHRNB4, FAM223A, ANKRD34A, KRTAP9-2, LOC100133150, HOMER3, TSPO2, TAGAP, COMMD4, CT47A3, SLC22A23, LILRB2, RCOR2, EDEM2, ATP1B2, FRAT1,
NDE1, KIF22, ARHGAP25, FCGR2A, DCP1B, LILRB3, FNBP1, TNFSF18, FEN1, HAVCR2, MED11, LOC100130507, FCGR1A, JMJD6, POM121L1P, EPB41L2, IFI30, UMAD1, FERMT3, NDUFA7, C3, GNGT2, LZTS2, EFTUD2, TBXAS1,
SNAI3, TCIRG1, CDC25B, H2AX, ABHD16A, ACTMAP, SLC1A5, COASY, MYT1, NCSTN, KCTD15, DENND2D, SPAG5, SAMD4B, AGO1, LILRB4, NAA11, FOLR2, TNP1, CAPZB, TMEM158, BLOC1S1, SCRN1, MKI67, REC8,
SP2, GGTLC2, SLC4A2, TGFB1, PHF21B, RNFT2, APOBEC3F, APOC1, TICRR, RANBP1, SASH3, FAM182A, SUCNR1, UBE2S, ARHGEF39, CDCA3, CSNK2B, FCGR1BP, RRM2, FOXD2-AS1, PLK1, DPYSL4, CICP22, CHD4, SERPING1,
CCL5, RNF185, KXD1, TOE1, NANOGNB, WDR5, SOX11, PRPF4, IGFLR1, WDR83OS, ZSWIM8, TMEM131L, TPX2, LOC730234, CDT1, PENK, C7orf33, AUTS2, PAQR5, LOC441268, PPP1R35, LINC00174, CD276, CLDN25, LINC01001,
TYROBP, APBB1IP, IGSF9, MNX1, FCRL3, PHACTR4, TEAD2, PTGER4P2-CDK2AP2P2, HSPA1A, TROAP, TAF8, RNF17, CD33, PHLPP1, RAB5C, DVL3, DDX55, ATE1, PRAG1, TRIM61, CEP250, MRPL23, THYN1, PRSS48, RPLP1,
TMEM88, FUS, ACRBP, CD300A, CD53, FCGR3A, RTL8C, MYO1F, UBL7, SPP1, ADORA3, IGDCC3, TIPE2, LOC441124, CT62, TRAF3IP3, BORCS8, DDX39A, MTHFD1, CSF1R, TCF3, DEFB132, SLC37A2, TDO2, MORC2,
MDN1, OAF, GINS2, AKAP8, PLEKHO2, MYOZ2, IL18, SSRP1, TLR7, SLC2A5, LRSAM1, SLC15A3, ACOX1, CDKN2A, DOCK8, MYBL2, GRN, PCED1B, PACSIN2, ALG2, MTHFSD, FKBP15, RBL1, NHLH1, SELENON,
CTSD, CXCL16, TMEM109, PPP4C, LAT2, BRD2, ADAP2, POLR2J4, MILR1, DTYMK, MDC1, ZNF623, ACTB, UBE2C, CLDN7, FBLN1, PLCG1, KCNQ1DN, PIMREG, RFNG, ADAM28, NOX1, LINC01000, GABARAP, TXNDC16,
DHTKD1, LEKR1, SNRPC, CDK4, PTAFR, CSTF2, SCRIB, OR51B5, S100A11, DHRS1, LEUTX, APOM, PRRC2A, LOC728819, LGALS3, SNX33, MCM2, KCNJ15, RHBDF2, ITPRIP, ELAVL1, LOC199882, PHLDA1, KIF2C, RPS6,
REEP4, CD14, LOC727803, BANF1, SSR4P1, L1TD1, BRI3, EDEM1, RIPK3, PRDM16, SF3A1, OLR1, RGCC, DMAC2, UBE2CP4, MAPK1, UNC5CL, OSM, LOC401357, DENND3, HES6, EP400P1, KLRD1, KNSTRN, GAFA3,
IPO8, SDC4, ZNF839, CAPG, KLK4, EIF1, SNRNP35, TEX101, CEP131, WDR91, EPB41L5, ICAM1, NCF1C, OR4C16, TCN1, RALY, SLC25A1, BSDC1, OTOS, SPECC1L, SYVN1, MMP28, SYP, CBX4, POLH,
DMRTA2, FAM53A, NELFE, THSD4, ARHGAP9, PAF1, TK1, A2M, C19orf38, PROSER2, RHOT2, NCAPD2, UAP1L1, LGALS9C, SAMSN1, HASPIN, CACNA2D4, PEA15, C1orf35, TMEM97, GTSE1, VANGL2, IQGAP3, TXLNG, MUM1,
FLJ42393, NYNRIN, KIF7, UBA7, SVIL, RALBP1, EMC4, HPGDS, CSNK1D, SCAMP4, OBSL1, EXOSC10, LGALS3BP, KRTAP5-3, RRP8, TLR6, FBXL9P, AS3MT, GFI1B, ELOVL1, GPR50-AS1, OR7E24, PCBP1, FYB1, HHEX,
CIRBP, POC1A, STARD9, TDP1, CNTROB, GPNMB, HMGB3P27, LMNB2, APEX2, MED14, SPC24, SNX19, SNCAIP, FBXO40, ZIM2, RPL32P3, NONO, H1-10, FOXM1, SYNGR2, RNASEH2C, TTI1, SP140, ESPL1, IDE,
EEPD1, C3AR1, LY6G6D, COX6A2, GNAI2, CPXM1, PLEKHG4, FLJ45513, TFAP2C, HMGN2P15, COQ8B, ARHGAP4, DPEP2, RTL5, CEBPA, OTX1, IGSF6, NEDD4L, TSEN34, NEK6, PLXNB1, VGLL4, C19orf18, LCP1, ZNF646,
BAZ2A, IPO9, JOSD1, ZXDC, TBC1D5, SLC11A1, LST1, MBD2, PDE9A, CD177, BCL2L15, MYPOP, HSD17B14, SNRPD3, POTEM, SLC44A2, PC, MS4A7, EOMES, SNAPIN, H1-2, CLRN2, SYNGR1, UBAP1, MYCBPAP,
TRAF3IP2, RAD52, ALYREF, SLC6A3, LRRC69, SIGLEC7, KCNK6, CHMP2A, MED16, KYAT1, EMC6, PLXNB2, IKZF1, FGD2, NCF4, MESD, OR11A1, HCLS1, PTTG3P, TRMT112P6, KCNAB3, LRP5, PSMB7, TREM1, POLD4,
DCAF7, KCNN3, ARAF, KRI1, ENTPD1, PRDX2, DDR1, UQCRC1, LCN9, CCNB2, MOCOS, HMCES, SLCO4C1, PLEK, OCSTAMP, ARL6IP4, UVSSA, PCDHGA8, UPF1, TP53, MBTPS1, MT1A, NCAPD3, HHIPL2, SCARA3,
PPCDC, ASAP2, ASPDH, SARS2, TRMT2B, CCDC124, ZNF175, RAD51, EZH2, RFXANK, HELT, FLJ25758, BLNK, TNFRSF9, CENATAC, HMGB3P24, PRDM16-DT, LOC100131582, RNASE10, AMOTL1, RGR, EFS, PIGG, LOC100268168, GPR183,
USP22, KIFC1, TAGLN2, MSH5, FZD7, CHTOP, GLI2, LOC440311, RCC2, KHDRBS1, TRIL, CLEC7A, AFF1, NEMP2, LTC4S, PTTG1, ADAMTSL2, CDC45, HMGN2P46, PSME1, CREBBP, PPIL2, DHX8, SULT1C2, SUSD3,
ARID3A, RCE1, PHF19, CLMB, RPL8, SETD7, EPHX3, LILRA4, NCAPH, CCDC88B, SDF4, MAN2C1, STAP2, SACK1D, MRPL9, SNRNP70, ARID5A, C1QB, N4BP2L1, HEXA, MPV17, SH3TC1, NHSL2, SRA1, ZNF423,
RAD54L, CRAT, GLDN, RGS10, PCDHGA9, GAA, ATPAF2, LAMTOR4, CNOT3, NCF2, CCDC86, SPIRE1, PTF1A, PLXDC2, CELSR1, DLX5, SCNM1, TGFB1I1, PTTG2, MT1X, MAGEB3, TMEM254, WWP2, BIN2, SORBS3,
EZR, OPLAH, TMEM258, FBXW8, UNC93B5, ECI2, MMP15, LYG1, CD274, AK2, LOC100129034, GPN2, VEGFD, KRTCAP2, ZNF713, SNRPA, TTC31, POLDIP3, OR7E36P, LOXHD1, KLHL6, LCP2, ZBED10P, COMT, BACC1,
STK38, ASF1B, AIF1, C1orf94, FANCA, CD68, LINC02145, OLFML3, CORO1C, PSMB9, RNASET2, KMT5A, HELZ2, UBIAD1, GADD45B, PHF8, LAMP1, KCNQ3, PLA2G3, SREBF1, COX7B2, CCDC12, HROB, MT1B, PELI3,
GBGT1, HLA-DMB, CHRDL1, OR7E156P, INPP5B, ZNF609, ECM1, DTL, AP1B1, ZNF764, TSBP1, ZNF71, CTDSP1, SYMPK, CCR1, GPR45, DHFR, PRPF8, KIAA1755, DGKA, ALOX5AP, FES, ZNF384, IL17RC, RFX5,
ZNF785, MINDY1, OGFOD3, INPP5D, MSN, APOA5, MTRFR, SCIN, CHMP4A, HDAC8, CLEC4A, SMC1A, OPN5, HMGB3P22, POLD1, DIAPH1, MVB12A, RNF26, NCF1, AURKB, CTSC, SMIM22, LOC79160, MGC70870, C1QL1,
H2AC7, PRPF31, SEMA6C, BTBD18, RNF5P1, MICB, LMNB1, PYCARD, SLC38A3, AKR7A2, SALL1, JRK, KCNMB3, UTP20, BABAM1, CYFIP1, SF3B5, WDR24, KCND1, AKR7A3, SMIM7, HEATR6, LINC02877, TYMP, SEC16A,
NLGN4X, DKC1, DBN1, ZBTB39, CDC42EP4, CDK2AP2, SLC7A7, CAPNS1, BUB3, MIER3, DNAJC1, PINLYP, HEMK1, GCDH, NPC2, LOC401052, FBXL12, BCKDHA, RASGEF1B, DDX27, SLC9A9, PRC1, GPR65, S100A9, RAB42,
CRB2, ORC1, TMC8, USP21, ATP5PF, IRF3, C1orf116, TMEM94, ATXN2L, RPGRIP1, CD5, TBX18, AIF1L, NUDT5, CRYBA4, RPS26, SELENOH, NKX3-2, BTC, TEAD3, ARHGAP1, TRIOBP, LRRC8C, OGFOD2, FYCO1,
COG4, MUTYH, CD69, CIZ1, INCENP, SNRPB, TIE1, SYCE2, OR2A20P, LOC391334, CCDC167, ILF2, SAC3D1, MR1, H2AB1, PHRF1, PPP1R17, HILPDA, CAPN9, ORAI1, PXDNL, POLA2, TACC3, ATP1A2, CDKN2C,
LMF2, MRM2, BAGE4, HDAC9, PSMC3IP, SPTLC3, BCL2A1, CYBB, PABPN1, PMVK, HSD17B10, PDE7A, CD2BP2, VPS33A, TBC1D2, GYPC, BTBD19, NR0B2, OR8U3, MCM3, BIRC5, LZTR1, IGF2BP1, ADAT3, NUMA1,
ITGB2, PLA2G7, PILRB, HMGB3P1, TLR4, EME1, NUP93, TRMT5, CENPM, CTNND1, PREX1, RPL13, WDR76, ACSL5, FAM111B, SHMT2, NAA60, MCRS1, IL17F, LMF1, IL7R, RBM42, TMCO4, NASP, ZNF80,
RTF2, HMGB2, IP6K1, CARD8, ZSCAN1, CUEDC2, CD82, KIF4A, MYO3A, ZNF121, MERTK, BCKDK, PROSER1, DIDO1, CCNJL, NPY, NXF1, ANKRD44, CDC42EP3, WDR62, PDE1C, BUD13, OTUD7B, SLC35D1, P2RY12,
COPZ1, H4C8, IL4I1, ST14, MXD4, BTN2A3P, PLCB3, PDLIM7, SOX1, NEUROG1, C1orf56, RACGAP1, RNF103, GPR34, PABPC1L, SMARCE1, C1orf159, FCGR3B, RFC2, TEDC2, ZIK1, FLNB, POLR2A, CH25H, FOXK2,
PGLYRP2, TRMT112, RELA, OGT, DHRS9, ZNF717, C16orf86, ARL11, ELL, NOP53, POLL, TRIML2, RASA4CP, ESS2, CD59, YJU2, EFHD2, PTGDR2, FPGS, IKZF5, C3orf22, HLA-DPA1, TMEM216, NXN, RECQL4,
SSH2, HCFC1, APOBEC3B, SMG9, XRCC2, PLD1, CLK3, PSMD11, C19orf48P, FANCD2, BARHL2, FANCI, MCM10, TFAP2D, ZPBP, EVI2B, CCDC150, BEST2, EXO1, LOC283683, NOL9, CD74, HMG20B, LINC00260, DAG1,
LYL1, BAZ1B, RAB8B, CARD17P, H1-1, PRDM5, ACCS, ARNT, POLR2C, E2F1, TMEM139, SERPINB8, ANXA11, GPC1, SPG7, NOXRED1, TIMP1, TRMT13, KCNH8, KRTAP10-11, VPS28, MAML1, UBALD2, SYK, TPM4,
AWAT2, CPT1A, SLC12A9, TECPR1, DEFA3, EFHB, SOX4, TNFSF8, SCRN2, TMEM11, CDK5RAP3, RBM23, JAM3, SPC25, USP46-DT, PRKD2, CARHSP1, SIGLEC5, USP49, ISCU, RNF122, GSTP1, NOSIP, OR7E5P, NKG7,
SP100, SULT1C4, VN1R5, ATAT1, VAPB, DFFA, ARAP3, TBL3, SRP68, P2RY13, TTLL10, SPOUT1, COPE, AGO3, SEPTIN7P9, ULK1, EIF4A3, VNN1, MMP2, RFFL, SMARCC2, ATF7IP, CCHCR1, CRSP8P, PFKFB1,
FRYL, CLCN1, LOC286359, MSI1, CHCHD7, NDUFA6, C11orf65, LYPD6, TMEM115, SNX22, DHX9, LRRC75B, PPIE, IFITM2, DHRS3, MED27, TYMS, E2F2, KIF19, STAT6, DTX3L, DSC3, SPECC1, MYOT, TUT1,
DNAJC4, CHEK2, SEMA5B, KPNA2, CLN3, ZFAND3, PCLAF, RPS3, H2BC26, SLC43A3, DNAI1, GHRL, FNBP4, LHX2, USP39, LIPA, GAK, VTI1A, MCM5, SLC13A3, AQP5, HMGB3P30, NPL, PRPF3, CLEC16A,
GPATCH8, ITGB5, DRP2, SLC25A53, TTYH2, FBXO32, JUNB, RNF130, RFT1, SP110, BRCA1, FZD2, GTF2IRD2P1, OR1D5, VRK3, PPP2R3B, SERPINE1, HAUS8, FPR1, HINFP, GTSF1, GSTM5, ASH2L, FZD8, MIR9-1HG,
ETV5, LHFPL2, EDN1, ZC3H4, PRR11, PCDHGA3, DLX6-AS1, LINC00997, DPH7, CREG1, BUB1B, FBXL6, COL9A1, SLC38A10, RAB7B, CENPW, SULT1A3, AURKA, CENPV, ZFP36L2, MPEG1, TAS2R5, DHX35, UNC45A, ROBO4,
MYL5, IL6R, LINC01089, HVCN1, MT1L, SZRD1, CDC20, CTSZ, CAPN6, COA4, TRAF2, SAPCD2, MFNG, SPEN, TMEM238, FHOD3, CDA, RPS6KA4, SLC35A4, CARD9, SNRNP200, MLC1, PHYHD1, KMO, ZNF205-AS1,
KRTAP12-4, LOC390282, IL3RA, KLF3, DEFA4, CHAMP1, IMPG2, USP44, SCGN, STIL, STAT3, FGGY, AKT2, ACADVL, TFEC, PARP1, CERS1, NT5DC2, TMEM134, SFRP1, ELF4, LRRC57, NIT1, CBFA2T2, ABCA8,
CPNE1, SLC16A3, WSCD1, KRTAP5-6, EXOSC2, MAN2B1, ITGAM, SLC6A10PB, SEC13, TGFBR1, WDFY3, ANKRD35, HOXB4, CYP27B1, CNTFR, STAM, ACSBG1, KDM7A, CHCHD5, IL23A, DVL2, RUMY4, C6orf89, PHGR1, IRAK3,
ACSM1, C15orf62, RASD1, MEGF10, LSM2, FAM53B, TEP1, B4GALNT2, SRC, DYNC2I2, OAS3, ATP6V0E1, PNP, PXT1, C1orf162, LOC729859, ITLN1, SCARB2, TMSB15A, ZNF8, ALDH8A1, SLAMF1, NNMT, FANCG, DSN1,
SLCO6A1, DCANP1, DAPK2, TAF6L, LRRC39, ATP9B, GIGYF2, XRRA1, KRTAP10-10, DCPS, CUL1, FLJ33534, RUFY1, RTTN, FUOM, ZSCAN20, CARD16, CHAF1B, CKAP2L, ZYX, ING1, ST8SIA5, SUSD6, CCNF, STARD6,
ATP6V0A2, H3-3A, PSMB6, KIF15, CASP7, PRR14, MICA, SKA3, FYN, CKS1BP6, ANKRD11, HUWE1, PPAN-P2RY11, CMTM2, ANKHD1-EIF4EBP3, H2BC12, VPS37B, C16orf95, KCNE1, BANP, FGFR3, TPCN1, PRKY, RBCK1, DUSP10,
NFKBIL1, ECH1, CACTIN, RAB5B, PTPN18, H3P6, GSTO2, CRTC3, XIST, NDUFB4, ABCA13, EHMT2, NDC80, SORBS2, KIF23, POLD3, JAM2, CKM, COQ4, LIPG, BLM, PSRC1, BRAT1, NAGA, PACSIN3,
SLC25A18, PTGS1, CCND2, FOXRED2, SLF2, UBE2R2, DAPK3, CENPA, LSM7, ADGRD1, PCDHGB7, APPL2, TLR1, SERPINH1, TYMSOS, TMPRSS2, RPIA, TCIM, SIX1, SOX21, RETN, ANKRD13C-DT, UNC93B1, H2BC6, ARHGEF2,
TPCN2, ZNF574, CTBP2P5, COG2, TOR4A, PLAC9, SNRPD1, DCXR, DHRS4, VIM, KIF26B, AAMDC, NR2E1, ILF3, VCF2, TTLL5, NOC4L, RNASE6, TASL, AAMP, DUSP1, KDM6B, OR7E91P, GEM, SNX1,
CFL1, CPSF7, CYBA, CERS5, CCNB1, CORO2B, MYO10, KCNAB2, IVD, VPS52, WFDC13, MAPK8, CEP83-DT, SLC35D2, ELOA, H2BC13, GPR146, CENPH, CASQ1, COX8A, PHF21A, THOC2, GSTT1, MYH9, DRICH1,
APOE, PPP2R1B, FBXO46, MNDA, CPSF1, H2BC9, DLX1, TPGS2, PPP1R13L, ZNF558, PHAF1, CHIT1, ROBO2, ATP6V1G3, RPAP1, SIGLEC11, LAS1L, CFAP97D1, WDR6, SERF2, CCL18, CDCA4, RFX2, NPEPL1, SLCO2B1,
GPR78, GNMT, BMP2K, H3C6, DCAF15, H2AC20, CLSPN, SERPINF1, DDB1, ZFP36, AQR, ZC3HAV1, GAL3ST4, PPP1R14A, NCAPG2, SERPINB1, THBS2, FAM3D, SMARCB1, TUBBP6, QSER1, FGFBP2, GIMAP5, CRTAP, MYCL,
HBE1, DET1, NAG18, CWF19L1, ZNF394, CGAS, QPRT, FMO2, STOM, IFITM3, LY6G5B, PLSCR3, LDLR, ECRG4, FLOT2, FABP5, GPS2, B3GALNT2, PIGO, MFN2, TMPRSS9, HOPX, SAPCD1, CELSR2, DDX39B,
SPEN-AS1, P3H1, FCGRT, AGBL2, ACAD9, MXRA8, CENPT, TNPO2, CDAN1, GGTLC1, PLIN3, COL5A1, SLX1A, GEMIN5, NLRP3, LOC390705, ABCC13, CITED1, MCM4, IPPK, RNF144A, LINC00265, PDE6B, HES1, MEPCE,
RGS1, H3C13, HDAC1, MCM6, UBA1, ABI3, CNOT1, PAG1, ZHX3, LAMTOR2, AKAP8L, NCBP2, LTA4H, SLC39A11, PLCE1, PAICS, MTG2, PLOD3, ZNF511, IKBKB, LOC399815, FTSJ3, PMM2, PELI2, SSNA1,
SLC2A8, MBD4, SRSF9, GSDMB, TIMD4, MTA3, TYR, ZNF207, NKAIN3, APOBEC4, DEFB4A, USP40, CNOT12, DNASE1L2, HCAR1
